# ATP-dependent chromatin remodeler activity

Organism: Danio rerio
Source: Gene Ontology annotations
Aspect: molecular function
Evidence codes: IBA biological aspect of ancestor; IEA electronic annotation; IMP mutant phenotype; ISS sequence or structural similarity

An activity, driven by ATP hydrolysis, that modulates the contacts between histones and DNA, resulting in a change in chromosome architecture within the nucleosomal array, leading to chromatin remodeling.

Genes annotated directly (6):
- chd7 (chromodomain helicase DNA binding protein 7): enables, IMP (part of cartilage development; occurs in nucleus) PMID:36568983; IBA
- ino80 (INO80 complex ATPase subunit): enables, IEA
- smarcad1a (SNF2 related chromatin remodeling ATPase with DExD box 1a): enables, ISS
- smarcad1b (SNF2 related chromatin remodeling ATPase with DExD box 1b): enables, ISS
- srcap (Snf2-related CREBBP activator protein): enables, IEA
- chd1l (chromodomain helicase DNA binding protein 1 like): enables, ISS

Genes annotated directly: enables, IBA (10):
chd1 chd2 chd3 chd4a chd4b chd6 chd8 chd9 ercc6 rad54l2

Further genes annotated to more specific terms (3):
- bptf (bromodomain PHD finger transcription factor)
- smarca5 (SNF2 related chromatin remodeling ATPase 5)
- smarca1 (SNF2 related chromatin remodeling ATPase 1)

Identifier: GO:0140658
Synonyms: ATP hydrolysis-dependent chromatin remodeler activity; ATP-dependent chromatin remodeller activity; ATPase-dependent chromatin remodeler activity
Parent terms: is a ATP-dependent activity, acting on DNA
Child terms with annotated genes: histone octamer slider activity (5)
